Organism: Homo sapiens
Source: Harmonizome dataset COSMIC Cell Line Gene Mutation Profiles
Set type: cell line
Association: gene-cell line associations by mutation of gene in cell line
Measurement: gene mutation by data aggregation

Genes (557):
TLR6, DOCK2, NAV2, SCAF11, PPP1R18, GLB1L2, CDK11B, CNTNAP3, RFC1, FSCB, CTCFL, SHROOM2, MRE11, TBL2, CELSR1, ABTB3, OLAH, DGCR2, MDH1, CASKIN2, UBASH3A, TXNRD3, CACNA1A, ASB2, TONSL,
ATP2C1, CD300LG, COL4A2, EPHB6, MYLK, ECHS1, NEBL, SPHKAP, CCT4, ACTN4, ERVW-1, SLCO1B1, ARID1A, POLL, CHAF1A, SUPT7L, SLC2A4, TRIM9, ZMIZ2, UBFD1, ZBTB39, FLNB, TPM3, PCDHB2, MUC17,
RNF17, ASIC5, GOLGA2, XIRP1, RFPL4A, PPP1R21, HYDIN, NRXN1, TRAK2, CCDC148, DDX11, EML6, ZNF292, ZNRF4, IGSF3, MFAP1, CLOCK, GNAS, SLITRK1, NOLC1, EFHC1, NQO2, UBE4B, KRTAP10-7, DNAH10,
ITGA11, MACF1, SHBG, LDB1, DMXL1, MIER2, USH2A, CRISPLD2, CYP2C19, SLC17A3, SI, LYPD2, VSX2, GPR135, CLTCL1, COL6A2, TBX3, PAH, DET1, GRM7, CLCA4, AHNAK2, SRFBP1, WDFY4, KRT36,
BMP2, CFTR, FMR1, CATSPERB, PTPRM, TRMT44, NYNRIN, COL20A1, CYP7B1, AGRN, BMP7, HNRNPM, MFSD2B, DIDO1, ZNF429, SP110, DYRK2, ACTN2, ZBTB37, DACH1, APOL4, EYS, ITPR2, IGF2R, CCDC146,
BRD4, SORCS2, KL, ZNF7, NDNF, MAEA, PPP2R1A, AHSG, NADK, GPC3, GRAMD2B, RASAL2, UBAC2, CLIP3, CTAGE1, CGB2, RETSAT, PRAMEF12, MUC5B, AMY2B, HNRNPH1, FKBP8, MAPK8IP1, ACCSL, CACNA1B,
CLEC12A, FAM120B, ROBO2, PPP2R3C, SLC27A2, PRL, BOC, PML, FBN3, B4GALT1, RIMKLB, KIF1A, ALDH3B2, IMPG2, ZNF585B, DISP1, ZNF562, FN1, SCRIB, POLD1, FOXO3, INPP5F, TMEM196, CHGA, BTN3A3,
HAX1, TACO1, PADI4, FAM43A, GAPVD1, HSD17B6, ZNF860, SARDH, H2AC25, OR4A16, XRCC1, LMNA, PICALM, MAN2B1, ATG2A, APC, MCF2L2, IRS1, ITGA9, RTTN, CYB5R2, PPRC1, KLHL20, CEP290, TRIM7,
LATS2, FCGBP, KRT14, NCAPG, TSPO2, CENPB, TRAPPC10, CAVIN2, UNC13B, ACSL1, MYO15A, CXCL1, DCAF12L1, KCNK9, FAM20A, STAT3, AUTS2, ANKRD30A, FIGN, PRR23C, THNSL1, TTC17, FASTKD1, DOLK, TNNC2,
RGPD3, AKAP6, AKAP8, HSPG2, ZNF682, LCE1E, SPG11, CST4, TRPM5, ARHGAP35, WDTC1, OR2B3, FMO2, KCTD3, ZNF552, RPS6KA5, ST3GAL1, ABCA1, KRT73, TUT7, CCNG2, POMC, GJB7, SERINC4, GGT1,
EPHA7, THADA, IMPG1, ZNF770, AKAP9, KMT2C, GDF3, MRC2, BAZ2B, SLCO6A1, KIR3DL2, HIRIP3, LYST, PLEKHG2, PIK3CA, SNX31, MRPL50, OR10G2, ZNF83, SBF2, PIKFYVE, VWF, NKD2, AGT, HHIP,
MTIF3, H6PD, PTCH2, RAD9B, GRM8, SSNA1, DENND4B, TAF1B, RBM28, TRIM28, COL2A1, AGAP3, CR2, DNER, ZNF799, BCHE, CCDC80, ZNF418, SLC1A5, OXER1, POT1, KIFAP3, FBRS, GOLGA8H, PRKRA,
TYR, ZFAND4, ZMYM3, GPRC5B, ARMC3, EYA2, AJAP1, CA10, CNIH4, CNTRL, DOCK6, EPHA1, AMOTL2, CDC14A, FNBP1, UBXN11, PWWP3B, TMPRSS9, VIRMA, SETD5, CDH24, BLM, CYP3A5, JAKMIP3, OR6N1,
PSMB7, HEATR4, FZD4, MUC4, DDI2, TRIM38, SYTL2, APOB, MBD1, LNX1, ZNF671, MPG, PDXDC1, C2, METTL1, CRYBG2, UGT2B11, CEMIP, DNAH9, TFPT, VMP1, CAB39L, SIX6, TPRA1, HIVEP1,
PREX1, POLR1G, WDR27, HIF3A, TRPM1, RBM41, SEMA3A, DNAJB9, CDH26, OGFR, RYR1, RPL7, ADRA1B, ENTPD1, DBH, COL11A1, CDH12, RXYLT1, LILRA4, RRM2, SPARCL1, MST1, CACNA1S, ULK4, CD274,
DCDC1, AKNA, PCNX3, MYO9A, EHMT2, TFCP2L1, LRRK2, UBR4, CRISPLD1, FLACC1, TOR1AIP1, ABCF1, KRI1, CCDC9, DLEC1, CSMD1, DDX56, DNMT3L, KDM4C, TEKT4, RAI1, ABCC11, NOTCH1, RPH3A, GPSM1,
PROCA1, DDX46, PRSS1, PCDHB8, MUC16, GAB3, COL25A1, COL24A1, CDC45, MAGEB10, TMED5, MARF1, PKHD1, TBC1D3, GON4L, KIF6, FAM117B, ANKRD36, CCAR2, KIAA0825, APBB2, ZNF280D, SCLT1, KCTD18, ARHGAP18,
TMED2, THUMPD3, MERTK, CGB7, SLC22A8, PPM1D, ZSWIM8, MIA3, IL17RE, CEP68, VWCE, SCN10A, NOL8, RYR3, REV3L, RIPOR2, VCAN, ISM1, CHN2, ICAM1, ZEB2, ASPM, SLC17A1, CWC25, ATRX,
RPL3L, HRC, ZNF425, TAF5, SRCAP, TRIP6, ITGA2B, MEGF6, EPB41L2, TMEM270, SLC43A1, LILRA6, NFIA, SH3PXD2A, NUP153, INSL5, CUX2, ETFBKMT, EPB41L5, CFAP91, LAMA3, IL23R, PIK3R4, EIF4G1, LHX9,
HSD17B2, CCL15, DYNC1H1, PTPRS, FRG1BP, MUC5AC, ZNF101, MSL3, STH, NOP58, LARP4B, CTNND2, CRLF1, MRPS9, SMOX, GIMAP8, ZC3H7A, NACAD, YPEL4, KRTAP9-1, MANEAL, NDUFA13, PARP14, CCT6A, HMGXB3,
GALNT7, TRIM50, SETDB1, MEGF11, GRM1, EAF2, CACNA1H, LIAS, ARID1B, PCDHGA9, NMUR1, PRKDC, FBXO6, ERAP2, WFDC8, DNMT3B, DMBT1, IGSF9B, H3C4, NBR1, HLA-DRB1, SPECC1, NLRP7, DLC1, OSBPL5,
KRT3, SPAG16, KIAA0319, OTUD7B, BDP1, LTBP1, STK36, UNC79, ACOT1, ALDH7A1, DERL1, ZDBF2, PCDHB7, THAP5, COQ6, KAT6B, HSD17B8, SIPA1L3, NKAPL, DENND1B, SLC27A3, CCDC59, CCNL2, AMFR, VPS13A,
PREPL, ZNF823, OBSCN, CUL7, NEB, CDCP2, TYK2

Gene list: OVISE
Human ovarian carcinoma cell line from clear cell adenocarcinoma. (BRENDA Tissue and Enzyme Source Ontology, BTO_0003498)
